Organism: Saccharomyces cerevisiae S288C
Source: Saccharomyces Genome Database phenotype annotations

Genes whose perturbation gives this phenotype (1):
- HCH1 (Hch1p): null, classical genetics PMID:23166640

Phenotype: resistance to chemicals: increased (luminespib)
Parent terms: is a resistance to chemicals: increased
